hemorrhoid
Rattus norvegicus, Rat Genome Database disease ontology annotations

A pelvic varices that is characterized by swollen, inflamed veins around the anus or lower rectum.

Identifier: DOID:9746
Synonyms: hemorrhoidal disease; hemorrhoids
Parent terms: is a anus disease; is a skin disease; is a pelvic varices
Evidence codes: ISO sequence orthology

Genes annotated directly (1):
- Pon1 (paraoxonase 1): ISO from CTD PMID:19022366
